Organism: Homo sapiens
Source: Enrichr library PhenGenI Association 2021
Set type: genes mapped to variants associated with a trait
Resource: https://www.ncbi.nlm.nih.gov/gap/phegeni

Genes (321):
TNFAIP3, CXCL5, HDAC7, LINC01475, IL1R2, MIR6774, GSDMB, HLA-DRB5, FCGR2A, MICB, KPNA7, ABI1, IL17REL, IL10, STAT3, GRID2IP, PDE4A, MIR6727, IKZF3, CCNY, DPP6, RNU4ATAC2P, HNRNPA1P41, NKX2-3, OTUD3,
CD226, ZNF831, SNRPGP8, MIR4418, LINC00332, RPSAP64, MIR4743, PTPN2, RPS2P34, HHEX, NRIP1, TNFRSF14, EIF4A1P12, DLD, DUSP16, SLC39A11, DENND1B, MAP3K8, LINC01108, NPIPB6, DNMT3B, PTPRC, MIR3686, NXPE1, HLA-DQA1,
FAP, PPBP, SBK1, RORC, COL13A1, AQP12B, ZMIZ1, DAG1, DCTD, RPL5P26, RGS14, SLC25A28, SMAD3, TRAM1L1, PDGFB, LAMB1, LOC100996583, GLYAT, PRDX2P2, PUSL1, GPR35, RTEL1, PTGIR, PNKD, EPHB4,
HAVCR1P2, DAP, LOC401478, APEH, SNORD61, HLA-W, PTGER4, CDKAL1, INSL4, GSDMC, NDFIP1, CARD9, CRTC3, HLA-DRA, BLTP1, IL26, RPL23AP12, TET2, LINC00598, LINC00243, HLA-DRB9, VEGFA, LINC01512, ID4, NR5A2,
PIGCP2, GPR65, RNF186, MIR4772, INSL6, GMEB2, FAM238C, IL23R, YBX1P5, LTF, LRRK2, RTEL1-TNFRSF6B, CXCR2, ADCY3, SRIP1, ZGPAT, IL21-AS1, CIITA, RPS26P24, ZNF300, RPL35P9, TNFSF15, HNRNPA1P70, ACTR3B, MAML2,
RNA5SP249, LINC00993, ZBTB40, RPS14P1, CCT5-2P, LURAP1L-AS1, ZFP90, DSE, LINC00603, NFKB1, RPL30P13, BTF3L4P3, RPL35P3, LITAF, RTF1, CIT, FUT2, LOC101928962, RPS20P3, TNFSF8, SFMBT1, CBX3P9, AUH, PHTF1, CACNA2D1,
CUL2, CASP3P1, RPS6P12, SLC25A38P1, NOTCH1, LRRC32, CRB1, HCG26, IRF5, TRAF3IP2-AS1, LINC00460, RPL32P17, TMBIM1, TYK2, TRG-GCC4-1, ITLN1, UBE2V2, LINC00892, KEAP1, SUOX, IFIH1, LINC01082, UBE2L3, ZPBP2, ERAP2,
MIR3909, PUS10, SRRM1P3, ANKRD55, SLC68A1, LINC01620, KIR3DL2, TSBP1, CFB, CNTF, BTNL2, MIR1305, CYCSP42, JAK2, IGF2, SPMIP7, SLC7A10, CCRL2, ETS1, BTF3P2, EXOC6, INAVA, SMURF1, ATP8A2P1, STMN3,
IL1R1, LINC00290, CD6, LDHAP1, CELSR3, SLC22A11, LINC01250, MIR4456, FNBP1, PROCR, CDH3, CAMK2A, ATF6B, TNFRSF6B, PLCL1, GNA12, IL27, SATB2, SNN, RPL3, CYTH1, ATXN2L, FBXL17, RNA5SP173, KCP,
NFKBIZ, INTS11, MST1, CEBPB, LOC101927325, ITGAL, ZNF365, DPH5, PRXL2B, CXCR1, CARINH, UBAC2, BPIFB4, LINC02888, GOT1, BSN, MROH3P, MICD, HLA-DRB1, BRD2, CCHCR1, MIR4437, CEP72, UQCRFS1P3, ADAD1,
ADGRL2, INS-IGF2, ST7-OT3, CYTL1, GPR18, EEF1AKMT2, RPS21P8, ATG16L1, IGF2-AS, HOXA13, NOTCH4, HDAC9, GRAMD1B, IL2RA, AIMP1P2, RPL6P17, MAPRE1P1, XTBD1P3, CD28, GPD2, MYT1L-AS1, PRDM1, CPXM2, CTH, RPLP0P7,
LURAP1L, IL7R, ALDH7A1P4, DUSP29, PRKCB, SYK, PARK7, CHP1, FGFR1OP2P1, MIR3646, SLC9A4, NKD1, MIR1237, CEBPA, COX6CP2, RPL10AP8, HORMAD2, PITX1-AS1, ITGA4, SMAD7, REXO2, LSP1, ADRA1B, EMSY, ITLN2,
GATD3, RPL29P19, HOXA11-AS, ERGIC1, TOM1, CCL20, ADCY7, MTND4P6, FAM53B-AS1, MIR934, BPIFA2, NIPA2P5, SEMA6D, HLA-DQB1, TNXB, OSMR, IFNG, PLCG2, GRB7, STAT4, FCAR

Gene list: Colitis, Ulcerative
